Organism: Homo sapiens
Source: MSigDB 2026.2.Hs, GO biological process

Members (1000):
AANAT, ABAT, ABCA4, ABCA7, ABCC8, ABCG5, ABRAXAS1, ACAA2, ACER1, ACOT11, ACTR5, ADA, ADAM15, ADAM17, ADAM8, ADGRV1, ADO, ADORA1, ADSL, ADSS2, AEN, AGRP, AGTRAP, AIFM1, AJUBA,
AK4, AKAP12, AKR1B1, AKT1, ALAD, ALAS1, ALAS2, ALDH18A1, ALDH3A1, ALKBH5, ANG, ANGPT2, ANGPT4, ANGPTL4, ANKRD1, ANKRD23, ANO1, ANO3, APAF1, APP, APPL2, AQP1, AQP3, AQP5, ARHGEF2,
ARNT, ARNT2, ARR3, ARSB, ASCL1, ASCL2, ASIC1, ASIC2, ATAT1, ATF2, ATF4, ATG7, ATM, ATOH7, ATP1A1, ATP1A2, ATP1B1, ATP2B4, ATP6AP1, ATP6V0A2, ATP6V0D1, ATP6V1A, ATP6V1G1, ATP8A2, ATR,
ATXN3, AURKB, AVP, AVPR1A, BABAM1, BABAM2, BACE1, BAD, BAG3, BAK1, BARD1, BBC3, BCL10, BCL2, BCL3, BDKRB1, BECN1, BGLAP, BHLHE40, BIRC2, BLM, BMP2, BMP6, BMP7, BNIP1,
BNIP3, BNIP3L, BRAT1, BRCA1, BRCA2, BRCC3, BRD1, BRSK1, BTG2, CA3, CA9, CAB39, CABP1, CABP2, CABP4, CABP5, CACNA1F, CACNA2D4, CALB1, CALR, CAMKMT, CAPN2, CAPN3, CARS1, CARTPT,
CASP1, CASP2, CASP3, CASP5, CASP8, CASP8AP2, CASP9, CASR, CAT, CAV1, CAV3, CBFA2T3, CBL, CBS, CCAR2, CCDC66, CCL11, CCL7, CCNA2, CCNB1, CCND1, CD24, CD38, CD40, CDC25A,
CDH2, CDKN1A, CDKN2D, CDS1, CEP250, CERS1, CFLAR, CHCHD2, CHEK1, CHI3L1, CHORDC1, CHP1, CHRD, CHRNA10, CHRNA4, CHRNA7, CHRNA9, CHRNB2, CIAO3, CIDEA, CIRBP, CITED2, CLCA1, CLCN2, CLCN6,
CLCN7, CLDN3, CLK2, CLN3, CLOCK, CLPB, CNGB1, CNN2, CNOT12, CNTNAP2, COL11A1, COL18A1, COL1A1, COL3A1, COP1, COPS3, COPS9, COXFA4L2, CPEB1, CPEB2, CPEB4, CPT1A, CPT1B, CRADD, CREB1,
CREBBP, CRIP1, CRNN, CRTC1, CRY1, CRY2, CRYAA, CRYAB, CSRP3, CTNNB1, CTSS, CUL4A, CUL4B, CXCL10, CXCL12, CXCR4, CYB5R4, CYBA, CYBB, CYGB, CYP1A1, DAG1, DAXX, DCANP1, DCT,
DCUN1D3, DDAH1, DDB1, DDB2, DDIT4, DDR2, DDX3X, DEAF1, DHX36, DIO3, DISC1, DMD, DNAJA1, DNAJA2, DNAJA3, DNAJA4, DNAJB1, DNAJB4, DNAJB6, DNAJC2, DNAJC3, DNAJC7, DNMT3A, DPP4, DRAM1,
DRD1, DRD2, DRD3, DSG1, DTL, DUSP1, DYNLRB1, E2F1, ECT2, EDN1, EEF1D, EEF2K, EFHD1, EGFR, EGLN1, EGLN2, EGLN3, EGR1, EIF2AK3, EIF2AK4, EIF2B1, EIF2B2, EIF2B3, EIF2B4, EIF2B5,
EIF2S1, ELANE, ELK1, ELOVL4, ENDOG, ENG, ENO1, ENSG00000274276, EP300, EPAS1, EPHA4, EPHB1, EPO, ERCC1, ERCC2, ERCC3, ERCC4, ERCC5, ERCC8, ERO1A, ERRFI1, EYA1, EYA3, EYS, F11R,
F7, FABP1, FADD, FAM162A, FANCD2, FAS, FBN1, FBP1, FBXL21P, FBXL3, FBXW7, FECH, FEN1, FGF1, FGF16, FGF2, FGFR2, FIGNL1, FIS1, FKBPL, FMN2, FOS, FOSB, FOXB1, FOXO1,
FUNDC1, FXYD2, FZD3, GAB1, GADD45A, GAP43, GATA3, GATA4, GATA6, GBA1, GCLC, GDF5, GHR, GHRL, GJA1, GLRX2, GMPR, GNA11, GNAQ, GNAS, GNAT1, GNAT2, GNAT3, GNB5, GNGT2,
GOT1, GPI, GPLD1, GPR151, GPR31, GPR4, GPR52, GPR65, GPR68, GPR88, GPX1, GRB2, GRIA1, GRIK2, GRIN1, GRK1, GRK4, GRK7, GRM5, GRM6, GSK3B, GSN, GTF2H2, GUCA1A, GUCA1ANB-GUCA1A,
GUCA1B, GUCY1A1, GUCY1A2, GUCY1B1, GUCY2D, GUCY2F, H2AC25, H2AX, HABP4, HDAC6, HIF1A, HIKESHI, HILPDA, HIPK2, HMGCS2, HMOX1, HMOX2, HNRNPD, HOXA1, HP1BP3, HPCA, HPN, HRAS, HSBP1, HSBP1L1,
HSD11B2, HSF1, HSP90AA1, HSP90AA2P, HSP90AB1, HSP90AB2P, HSP90AB3P, HSP90AB4P, HSP90B1, HSPA1A, HSPA1B, HSPA2, HSPA6, HSPB1, HSPB2, HSPB6, HSPD1, HTR2A, HTRA2, HTT, HUS1, HVCN1, HYAL1, HYAL2, HYAL3,
HYOU1, ICMT, ICOSLG, ID2, IER5, IFI16, IGF1, IGFBP2, IHH, IKBIP, IL12A, IL12B, IL13, IL1A, IL1B, INHBA, INIP, INO80, INSRR, INTS3, INTS7, IRAK1, IRF1, ITGA2, ITGAM,
ITGB3, ITPR1, ITPR2, IVL, JUND, JUP, KARS1, KAT5, KCNA1, KCNA5, KCNC1, KCNC2, KCND2, KCNJ2, KCNJ3, KCNK1, KCNK15, KCNK18, KCNK2, KCNK3, KCNK4, KCNK9, KCNMA1, KCNQ1, KDM1A,
KDM4D, KIT, KRAS, KRT5, LCN2, LEP, LETM1, LGMN, LHFPL5, LIG4, LIMD1, LMNA, LONP1, LOXL2, LPAR1, LRP11, LRRC8A, LRRC8C, LRRC8D, LRRC8E, LTA, LTBR, LYN, LZIC, MAG,
MAP1B, MAP1LC3A, MAP2K1, MAP2K4, MAP2K7, MAP3K1, MAP3K14, MAP3K2, MAP3K20, MAP3K4, MAP3K7, MAP4K3, MAP7, MAPK10, MAPK11, MAPK13, MAPK14, MAPK3, MAPK8, MAPKAPK2, MAPT, MARVELD3, MBD2, MC1R, MCOLN1,
MDK, MDM2, MDM4, MEIS2, MEN1, METRNL, METTL3, MFAP4, MGARP, MICA, MICB, MICU1, MIR106B, MIR140, MIR145, MIR146A, MIR17, MIR20A, MIR21, MIR210, MIR214, MIR223, MIR34A, MIR448, MIR762,
MKKS, MLC1, MLST8, MME, MMP1, MMP14, MMP2, MMP24, MMP3, MMP9, MPL, MPO, MRNIP, MSH2, MSH6, MSTN, MT-ATP6, MT-CO1, MT-CO2, MT-ND2, MT-ND3, MT-ND4, MT-ND5, MT3, MTA1,
MTCO2P12, MTHFR, MTOR, MYB, MYC, MYD88, MYLK, MYO15A, MYOCD, MYOG, N4BP1, NABP1, NABP2, NAPA, NDRG1, NDRG4, NDUFS2, NEDD4, NET1, NETO1, NEUROD2, NEUROG1, NF1, NFAT5, NFE2L2,
NFKB1, NFKBIA, NGB, NHEJ1, NINJ1, NIPBL, NKX3-1, NLK, NLRP1, NLRP3, NMI, NMT1, NMT2, NMU, NOC2L, NOG, NOL3, NONO, NOP53, NOS1, NOS3, NOTCH1, NPEPPS, NPFFR2, NPHP1,
NPHP4, NPM1, NPPA, NPPC, NPY, NR2E3, NRXN1, NRXN2, NSMCE3, NSMF, NTRK1, NTSR1, NUCKS1, NUP160, OGG1, OPN1LW, OPN1MW, OPN1MW2, OPN1MW3, OPN1SW, OPN3, OPN4, OPN5, OPRD1, OXSR1,
OXT, P2RX5, P2RY1, P4HB, PAK1, PALM, PAPPA2, PARP1, PARTICL, PAXIP1, PCLAF, PCNA, PDC, PDCD6, PDE2A, PDE6A, PDE6B, PDE6C, PDE6H, PDK1, PDK3, PDLIM1, PDZD7, PDZD8, PECAM1,
PENK, PER1, PER2, PER3, PGF, PGK1, PHGDH, PIAS1, PICK1, PIEZO1, PIEZO2, PIK3CA, PIK3CB, PIN1, PINK1, PKD1, PKD1L1, PKD1L2, PKD1L3, PKD2, PKD2L1, PKD2L2, PKDREJ, PKLR, PLEC,
PLEKHB1, PLEKHN1, PLK3, PLN, PLOD1, PLOD2, PMAIP1, PML, PNKP, POLB, POLD1, POLD3, POLH, POLK, POSTN, POU4F2, PPARA, PPARG, PPID, PPL, PPM1D, PPP1CA, PPP1CB, PPP1CC, PRAP1,
PRCD, PRDM12, PRICKLE1, PRIMPOL, PRKAA1, PRKACA, PRKCA, PRKCD, PRPH2, PSAT1, PSEN2, PSIP1, PSPH, PTCH1, PTEN, PTGER4, PTGIS, PTGS2, PTK2, PTN, PTPN1, PTPN11, PTPRC, PTPRK, PTPRQ,
PYCARD, RAB11B, RAB11FIP5, RAD1, RAD21, RAD51, RAD51AP1, RAD9A, RAD9B, RAG1, RBBP7, RBM4, RBM4B, RBX1, RCAN1, RCSD1, REEP6, RELA, RELB, REST, RETN, RFWD3, RGCC, RGR, RGS14,
RGS9, RGS9BP, RHBDD1, RHNO1, RHO, RHOB, RNF168, RNF34, RNF8, ROCK2, RORA, RP1, RPAIN, RPE65, RPL26, RPTOR, RRH, RTN4, RUVBL2, RWDD3, RYR1, RYR2, S100B, SAG, SAXO1,
SCARA3, SCEL, SCN10A, SCN11A, SCN1A, SCN2A, SCN7A, SCN9A, SCNN1A, SCNN1B, SCNN1D, SCNN1G, SCRN3, SDE2, SDF4, SERPINB13, SERPINB6, SERPINF1, SFRP1, SFRP2, SHANK3, SIK1, SIPA1, SIRT1, SIRT2,
SIRT4, SIRT6, SLC11A2, SLC12A2, SLC12A5, SLC12A6, SLC24A1, SLC24A2, SLC24A4, SLC25A23, SLC25A27, SLC26A5, SLC29A1, SLC2A1, SLC2A4, SLC38A2, SLC4A11, SLC6A4, SLC6A9, SLC7A5, SLC8A1, SLC8A3, SLC9A1, SLU7, SMAD3,
SMAD4, SMC1A, SMPD1, SMPD2, SOD1, SOD2, SOST, SOX9, SP7, SPIDR, SPRTN, SRF, SST, ST20, STAT3, STC1, STC2, STK11, STK39, STRA6, STUB1, STX1A, SUMO1, SUN1, SUV39H1,
SUV39H2, SWI5, SYNPO, TAC1, TAC4, TACR1, TACR2, TAF1, TAFA2, TANK, TBL2, TCAP, TCIM, TEK, TERT, TFAM, TFRC, TGFB1, TGFB2, TGFB3, TGFBR3, TH, THBS1, TICRR, TIFAB,
TIGAR, TIMELESS, TIMP1, TLR3, TLR4, TLR5, TLR7, TLR8, TM9SF4, TMBIM6, TMC1, TMC2, TMEM109, TMEM120A, TMEM150C, TMEM161A, TMEM87A, TNF, TNFRSF10A, TNFRSF10B, TNFRSF11A, TNFRSF1A, TNFRSF8, TNFSF14, TOP1,
TOPBP1, TP53, TP53I13, TPR, TREM2, TRIAP1, TRIM32, TRIM63, TRPA1, TRPC3, TRPM1, TRPM2, TRPM8, TRPV1, TRPV2, TRPV3, TRPV4, TSC1, TSPO, TSPYL5, TTN, TUBA1A, TULP1, TWIST1, TXN,
TXNIP, TXNRD2, TYR, UBE2A, UBE2B, UBE4B, UBQLN1, UCK2, UCN, UCN3, UCP1, UCP2, UCP3, UIMC1, UNC119, USF1, USP1, USP19, USP2, USP28, USP53, UVSSA, VCAM1, VCP, VEGFA,
VEGFB, VEGFC, VEGFD, VHL, VMA12, VMA22, WHRN, WNK1, WNK3, WRN, WTIP, XPA, XPC, XRCC4, XRCC5, XRCC6, XRRA1, YAP1, YBX3, YWHAE, YY1, ZBTB1, ZFP36L1, ZNF516, ZRANB3

Gene list: GOBP_RESPONSE_TO_ABIOTIC_STIMULUS
response to abiotic stimulus
Exact source: GO:0009628
